Disease: L-2-hydroxyglutaric aciduria
Species: Caenorhabditis elegans
Database: Alliance of Genome Resources disease annotations
Description: An 2-hydroxyglutaric aciduria that involves damage to cerebellum affecting movement coordination resulting in problems with balance and muscle coordination (ataxia).
Identifier: DOID:0050574
Synonyms: L2HGA; L2HGDH-RELATED CONDITION; L-2-hydroxyglutaric acidemia; L-2-hydroxyglutaricacidemia
Parent terms: is a 2-hydroxyglutaric aciduria; is a cerebellar disease
Evidence codes: IEA electronic annotation

Associated genes (1):
- lhgd-1 (L-2-hydroxyglutarate dehydrogenase, mitochondrial): implicated via orthology, IEA based on L2HGDH (Hsa), L2hgdh (Mmu)
